# hiv-infection/aids

Organism: Homo sapiens
Source: DisGeNET, all sources
Class: Disease or Syndrome

Score 0.1 to 0.3 (3):
AGRP CCR5 ARTN

Score below 0.1, mostly text-mined (121):
- CCL3L1 (C-C motif chemokine ligand 3 like 1)
- CYP2B6 (cytochrome P450 family 2 subfamily B member 6)
- ITIH4 (inter-alpha-trypsin inhibitor heavy chain 4)
- HLA-B (major histocompatibility complex, class I, B)
- IL4 (interleukin 4)
- MAP6 (microtubule associated protein 6)
- MBL2 (mannose binding lectin 2)
- CXCL12 (C-X-C motif chemokine ligand 12)
- CCR2 (C-C motif chemokine receptor 2)
- NAT2 (N-acetyltransferase 2)
- CRP (C-reactive protein)
- DEFB4A (defensin beta 4A)
- HLA-C (major histocompatibility complex, class I, C)
- IL10 (interleukin 10)
- ABCB1 (ATP binding cassette subfamily B member 1)
- CCL5 (C-C motif chemokine ligand 5)
- TNF (tumor necrosis factor)
- ADIPOQ (adiponectin, C1Q and collagen domain containing)
- ERVW-1 (endogenous retrovirus group W member 1, envelope)
- DEFB4B (defensin beta 4B)
- ERVK-20 (endogenous retrovirus group K member 20)
- ERVK-18 (endogenous retrovirus group K member 18)
- ERVK-32 (endogenous retrovirus group K member 32, envelope)
- ADA (adenosine deaminase)
- AKR1B1 (aldo-keto reductase family 1 member B)
- APOE (apolipoprotein E)
- BMP1 (bone morphogenetic protein 1)
- BST2 (bone marrow stromal cell antigen 2)
- PTTG1IP (PTTG1 interacting protein)
- CAMP (cathelicidin antimicrobial peptide)
- CD34 (CD34 molecule)
- CECR (cat eye syndrome chromosome region)
- CREB1 (cAMP responsive element binding protein 1)
- CST3 (cystatin C)
- CX3CR1 (C-X3-C motif chemokine receptor 1)
- CYP2C9 (cytochrome P450 family 2 subfamily C member 9)
- DEFB1 (defensin beta 1)
- DUSP5 (dual specificity phosphatase 5)
- FDXR (ferredoxin reductase)
- FUS (FUS DNA/RNA binding protein)
- GCLC (glutamate-cysteine ligase catalytic subunit)
- HARS1 (histidyl-tRNA synthetase 1)
- IFNG (interferon gamma)
- IL12B (interleukin 12B)
- IL17A (interleukin 17A)
- KIR3DS1 (killer cell immunoglobulin like receptor, three Ig domains and short cytoplasmic tail 1)
- LEP (leptin)
- MICB (MHC class I polypeptide-related sequence B)
- MTR (5-methyltetrahydrofolate-homocysteine methyltransferase)
- MT1JP (metallothionein 1J, pseudogene)
- NR4A2 (nuclear receptor subfamily 4 group A member 2)
- ODC1 (ornithine decarboxylase 1)
- POLA1 (DNA polymerase alpha 1, catalytic subunit)
- SERPINA1 (serpin family A member 1)
- PRCP (prolylcarboxypeptidase)
- CCL4 (C-C motif chemokine ligand 4)
- SIM2 (SIM bHLH transcription factor 2)
- SLC6A4 (solute carrier family 6 member 4)
- SRY (sex determining region Y)
- TGFB1 (transforming growth factor beta 1)
- TLR3 (toll like receptor 3)
- TSG101 (tumor susceptibility 101)
- SLC35A2 (solute carrier family 35 member A2)
- UGT1A (UDP glucuronosyltransferase family 1 member A complex locus)
- UNG (uracil DNA glycosylase)
- VEGFA (vascular endothelial growth factor A)
- WRN (WRN RecQ like helicase)
- XPO1 (exportin 1)
- XRCC1 (X-ray repair cross complementing 1)
- CXCR4 (C-X-C motif chemokine receptor 4)
- DDX39B (DExD-box helicase 39B)
- NELFE (negative elongation factor complex member E)
- NTT (Noncoding transcript in T cells)
- NR1I2 (nuclear receptor subfamily 1 group I member 2)
- PPIG (peptidylprolyl isomerase G)
- ABCG2 (ATP binding cassette subfamily G member 2 (JR blood group))
- CCL4L2 (C-C motif chemokine ligand 4 like 2)
- RBM8A (RNA binding motif protein 8A)
- NR1I3 (nuclear receptor subfamily 1 group I member 3)
- DDX39A (DExD-box helicase 39A)
- ABCC4 (ATP binding cassette subfamily C member 4 (PEL blood group))
- SLC9A6 (solute carrier family 9 member A6)
- MASP2 (MBL associated serine protease 2)
- SLC7A9 (solute carrier family 7 member 9)
- TBC1D9 (TBC1 domain family member 9)
- ZNF354C (zinc finger protein 354C)
- HERC5 (HECT and RLD domain containing E3 ubiquitin protein ligase 5)
- IL17D (interleukin 17D)
- POLE3 (DNA polymerase epsilon 3, accessory subunit)
- RHOF (ras homolog family member F, filopodia associated)
- PGPEP1 (pyroglutamyl-peptidase I)
- NCAPG2 (non-SMC condensin II complex subunit G2)
- PLXNA3 (plexin A3)
- ZNF395 (zinc finger protein 395)
- DEFB103B (defensin beta 103B)
- MYDGF (myeloid derived growth factor)
- RETN (resistin)
- APOBEC3G (apolipoprotein B mRNA editing enzyme catalytic subunit 3G)
- GAS5 (growth arrest specific 5)
- RNF34 (ring finger protein 34)
- ABCC10 (ATP binding cassette subfamily C member 10)
- SLC25A21 (solute carrier family 25 member 21)
- MTDH (metadherin)
- IL17F (interleukin 17F)
- DEFB104A (defensin beta 104A)
- PSORS1C1 (psoriasis susceptibility 1 candidate 1)
- IL27 (interleukin 27)
- NEAT1 (nuclear paraspeckle assembly transcript 1)
- CLEC9A (C-type lectin domain containing 9A)
- CCL4L1 (C-C motif chemokine ligand 4 like 1)
- LINC01194 (long independently transcribed non-coding RNA 1194)
- MIR146A (microRNA 146a)
- MIR150 (microRNA 150)
- DEFB103A (defensin beta 103A)
- DEFB104B (defensin beta 104B)
- MIR146B (microRNA 146b)
- RUMY2 (RUMY family member 2)
- RUMY1 (regulator of UNG2 and MKLN1 interacting yippee protein 1)
- MIR873 (microRNA 873)
- BED (Bornholm eye disease)
- H3P11 (H3 histone pseudogene 11)

UMLS: C0497169
